Developmental regression
Homo sapiens, Enrichr library DisGeNET

Set type: genes associated with a disease
Resource: https://www.disgenet.org

Genes (153):
TIMMDC1 SYNGAP1 PIGY MT-CO3 ARX NDUFS1 ZBTB20 AGA ERCC4 MT-ND4 TREM2 CYP27A1 DNM1 TMEM126B SDHA TYROBP LYRM7 DDB2 FRRS1L SCN8A SLC29A3 MT-TH ST3GAL3 CLN8 FOLR1
ASPA SON NAGA NAXE FGF12 MT-CO1 NDUFB3 NUP62 POLG NDUFS3 ETHE1 EARS2 EIF2B3 MT-ND5 NDUFA1 NTNG1 GALC PEX16 HIBCH PEX12 GFAP NDUFAF3 ERCC5 VPS13A SDHAF1
CDKL5 MTRFR HACE1 EIF2B1 MT-ND6 LMBRD1 ERCC3 SLC9A6 PEX26 PHYH L2HGDH BSCL2 PEX1 MT-ND1 CAD ST3GAL5 EIF2B4 PEX6 MRC1 CPLX1 MBTPS2 COA8 NTRK2 SIN3A NDUFS6
NDUFS4 NDUFAF5 NDUFB9 ACOX1 PLA2G6 SDHD GUF1 SPTAN1 NDUFV2 GABBR2 SCN2A PEX13 NDUFV1 IRX5 PEX14 MT-TF PEX3 MECP2 MAOA TBC1D24 FOXG1 FOXRED1 HSD17B10 PEX10 TBCD
NDUFAF4 SLC13A5 MT-TS2 EIF2B2 PEX2 KCNT1 GABRB1 SLC6A1 NDUFAF1 ERCC2 COQ8A HTT COASY PEX5 NDUFAF2 SLC39A14 PLCB1 PIGA NDUFS2 SLC2A3 NOTCH3 STXBP1 XPA VAC14 CDKN2A
MT-TS1 ADA2 SUMF1 CHD2 ROGDI ALLC XPC AIFM1 TPP1 TUFM PEX7 PSAP HNRNPH2 NUBPL SIK1 SERAC1 ATP7A NDUFA11 GRIN2B MT-TQ CLN5 PEX19 EIF2B5 MT-CO2 MT-TL1
PEX11B GM2A MT-TW
